congenital nonprogressive movement disorder with ataxia and eye movement abnormalities
Danio rerio, Alliance of Genome Resources disease annotations

A syndrome characterized by infantile hypotonia, delayed walking with an ataxic or unsteady gait, speech articulation difficulties, and ptosis, strabismus, or gaze palsies that has material basis in heterozygous mutation in the ESRRG gene on chromosome 1q41.

Identifier: DOID:0070790
Synonyms: CONMAE
Parent terms: is a autosomal dominant disease; is a syndrome
Evidence codes: IEA electronic annotation

Associated genes (2):
- esrrga (estrogen related receptor gamma a): implicated via orthology, IEA based on ESRRG (Hsa)
- esrrgb (estrogen related receptor gamma b): implicated via orthology, IEA based on ESRRG (Hsa)
